Organism: Homo sapiens
Source: miEAA, GO Annotations mature

microRNAs (3):
- hsa-miR-665
- hsa-miR-9-5p
- hsa-miR-181c-5p

microRNA set: single-stranded RNA binding (GO:0003727)
